Organism: Danio rerio
Source: FishEnrichr library GO Biological Process 2018
Set type: genes annotated to a Gene Ontology biological process

Genes (51):
- trpc2b (transient receptor potential cation channel subfamily C member 2b)
- cacna1eb (calcium voltage-gated channel subunit alpha1 Eb)
- slc8a3 (solute carrier family 8 member 3)
- cacna1ab (calcium voltage-gated channel subunit alpha1 Ab)
- atp2a1 (ATPase sarcoplasmic/endoplasmic reticulum Ca2+ transporting 1)
- slc8a4a (solute carrier family 8 member 4a)
- atp2a2a (ATPase sarcoplasmic/endoplasmic reticulum Ca2+ transporting 2a)
- psen2 (presenilin 2)
- slc4a1b (solute carrier family 4 member 1b (Diego blood group))
- stim2b (stromal interaction molecule 2b)
- stim1a (stromal interaction molecule 1a)
- stim2a (tromal interaction molecule 2a)
- cacna1ha (calcium voltage-gated channel subunit alpha1 Ha)
- orai2 (ORAI calcium release-activated calcium modulator 2)
- cacna1da (calcium voltage-gated channel subunit alpha1 Da)
- trpc4a (transient receptor potential cation channel, subfamily C, member 4a)
- si:ch73-335m24
- trpc4b (transient receptor potential cation channel, subfamily C, member 4b)
- cacna1hb (calcium voltage-gated channel subunit alpha1 Hb)
- ramp1 (receptor activity modifying protein 1)
- trpv6 (transient receptor potential cation channel, subfamily V, member 6)
- atp2a2b (ATPase sarcoplasmic/endoplasmic reticulum Ca2+ transporting 2b)
- cacna1g (calcium voltage-gated channel subunit alpha1 G)
- slc24a1 (solute carrier family 24 member 1)
- si:dkey-28b4
- micu1 (mitochondrial calcium uptake 1)
- nr3c1 (nuclear receptor subfamily 3, group C, member 1 (glucocorticoid receptor))
- slc24a4b (solute carrier family 24 member 4b)
- atp2a3 (ATPase sarcoplasmic/endoplasmic reticulum Ca2+ transporting 3)
- si:ch73-193i22
- p2rx4a (purinergic receptor P2X, ligand-gated ion channel, 4a)
- trpc7a (transient receptor potential cation channel, subfamily C, member 7a)
- ramp2 (receptor (G protein-coupled) activity modifying protein 2)
- cacna1ia (calcium voltage-gated channel subunit alpha1 Ia)
- cax2 (cation/H+ exchanger protein 2)
- stim1b (stromal interaction molecule 1b)
- slc24a2b (solute carrier family 24 member 2b)
- slc24a4a (solute carrier family 24 member 4a)
- slc24a3 (solute carrier family 24 member 3)
- orai1b (ORAI calcium release-activated calcium modulator 1b)
- cax1 (cation/H+ exchanger protein 1)
- cacna1db (calcium voltage-gated channel subunit alpha1 Db)
- LOC571043
- slc8a1a (solute carrier family 8 member 1a)
- cacna1c (calcium voltage-gated channel subunit alpha1 C)
- trpc3 (transient receptor potential cation channel, subfamily C, member 3)
- atp2a1l (ATPase sarcoplasmic/endoplasmic reticulum Ca2+ transporting 1, like)
- mcur1 (mitochondrial calcium uniporter regulator 1)
- orai1a (ORAI calcium release-activated calcium modulator 1a)
- slc24a5 (solute carrier family 24 member 5)
- cacna1aa (calcium voltage-gated channel subunit alpha1 Aa)

Set: calcium ion transport (GO:0006816)
